Transcription factor: DACH2 (dachshund family transcription factor 2)
Species: Homo sapiens
Database: ChEA3 tissue library, cervix
Content: genes co-expressed with the factor in samples of this tissue

Co-expressed genes (300):
RPS18P6, IL23R, CTD-3092A11.3, CXorf65, CLEC12B, OR1AB1P, TRPM1, IGDCC3, SPATA31C1, RPS3AP41, RP11-583F2.1, SLC22A11, SRGN, CYCSP40, HPGD, RPL23AP75, MINAR2, PPP1R17, APOA2, AC007906.1, INGX, AC105342.1, CCDC158, RP11-209M4.1, RPS7P15,
FTH1P11, RPL6P8, CASS4, HNRNPA1P6, RP11-119H12.1, RP11-420K14.2, RP13-313G19.2, RP11-323C15.1, ZNF733P, RPL34P3, ELOCP22, NANOGP7, GCSHP4, TTC39DP, RP11-157D18.2, BEND7P1, USP12PX, ATP5MC1P3, RPS6P21, RP11-419L20.2, NDUFB4P3, YWHAQP7, NANOGP8, TMEM176A, RP11-32P22.1,
RP11-489M13.1, ZRSR2, TMSB4XP2, TRMT112P3, AC005189.6, CD46P1, TDO2, TPM3P8, RPL9P18, SIGLEC12, EIF3LP1, CNGA1, LRRC18, RP11-680H20.1, KCNA1, RPL23AP19, OSM, KARS1P3, OR52K3P, RPL6P2, RP11-297L17.6, CTD-2547L16.3, USP9YP3, HNRNPA3P2, PRDM14,
ANP32D, CTD-2062A1.2, RP11-807C20.2, CXCL5, PRSS30P, FCRL4, GPR18, IPO7P1, VN1R1, AOC4P, RP11-128B16.5, AC005176.2, KRT8P25, CGRRF1, CEP19, OR10V3P, CCR3, SCML4, CCDC28A, TSPAN32, CYRIA, RP11-568J23.1, NAMPTP1, CLEC4M, G0S2,
MMP12, MARCHF3, B3GNT6, RP11-299H22.3, FDPSP8, MROH7-TTC4, KLKP1, FAM197Y3, DDX10P1, NMUR1, CDC42P5, SFT2D1, MTND5P24, RP11-532L16.1, SLAMF1, RPA4, BATF, SUSD3, NDST3, THAP5P1, PRR27, AKAP7, RUBCNL, RP11-83A24.1, RPL12P12,
ZNF396, CNBD2, ADAMDEC1, GDPD2, ARHGAP19-SLIT1, SIGLEC8, TNFSF8, C1orf141, TASL, WBP4, BCL2L14, DNAH3, TCERG1L, ARG1, EXOC6, LILRA3, BIN2, AC092569.2, SAT1, MEFV, TATDN3, HCK, CXCR2, KCNMB3, LARP1BP2,
RP11-208P4.1, RNF13, SLC30A2, TTLL2, PAEP, LILRB2, AC005300.5, MNDA, FAM186A, AC107983.4, RP11-44D5.1, GCA, RPL23AP16, CMTM7, GABRA4, FRMD1, RP11-364B6.2, NPY6RP, BCL2L15, BSND, SLC12A1, TRGC1, NAMPT, ANXA2P2, CD200,
FPR1, RP2, CTC-458A3.1, ZNF215, CD14, PPBP, SIRPB1, EEF1AKMT1, ASIC4, PTGS2, RAP1BP1, HSCB, FAM197Y7, RP11-445P17.5, VMO1, TPM3P4, MDH1B, LCTL, RNASET2, SYTL3, RPSAP36, CMTM2, PLAUR, FLT3, CIRSR,
STMP1, LURAP1, LY75, ARL11, ATP6V1C2, AMZ2P1, ANKRD62, EREG, EVI2B, GK, MRPL33, AGBL4, CFP, H3-3B, PLCL1, PTPRC, RPLP1P6, CLEC4A, HAAO, RP11-570L14.1, SDHAF4, CTB-167G5.6, S100Z, CLECL1, NPL,
PSMD10P2, C3AR1, TP53AIP1, ASZ1, IL2RA, UBE2B, FPR2, RPL3P8, TMEM35B, DSTNP2, LCP1, PRR29, IRAG2, LILRA5, EVI2A, LITAF, SLC30A4, CPPED1, CTB-159G17.3, EPHX4, AC009967.3, TMEM70, SLC66A3, RPSA2, AC092155.1,
SLC19A4P, LILRA1, KLHL28, ARHGAP25, SP140, LRRC77P, CKLF-CMTM1, FTLP6, TMEM17, EPHB1, BTNL9, UBXN2B, IL12B, HSD17B11, RP4-765C7.2, RPL5P27, RP11-313E4.1, CCDC17, PKD1L2, CSF3R, CCL3, GNG10, RGS2, SLC16A10, AC090602.2,
IL1R2, NKG7, FYB1, SERPINB9, MANSC1, GLRA3, LRRC37A7P, TMEM71, CLEC17A, RP4-576H24.2, AC009961.2, IGHVII-28-2, SLC2A14, SCLT1, CCDC163, RP11-358L22.2, KATNBL1, LILRA6, KSR2, FFAR4, SRP19, OLIG1, RP11-444E17.6, MS4A4A, GBP5
